Creb1
Mus musculus, miEAA, miRTarBase mature

microRNAs (17):
mmu-miR-10a-3p mmu-miR-1195 mmu-miR-1199-5p mmu-miR-129-1-3p mmu-miR-129-2-3p mmu-miR-134-5p mmu-miR-181a-5p mmu-miR-27a-5p mmu-miR-3064-5p mmu-miR-3085-3p mmu-miR-3087-3p mmu-miR-3089-5p mmu-miR-340-5p mmu-miR-380-3p mmu-miR-7a-5p mmu-miR-7b-5p mmu-miR-9-5p
